# KERA

Organism: Homo sapiens
Source: Enrichr library BioPlex 2017
Set type: proteins that physically interact with the named protein or belong to its complex
Resource: http://bioplex.hms.harvard.edu/

Genes (13):
- MAP3K7 (mitogen-activated protein kinase kinase kinase 7)
- NUDT12 (nudix hydrolase 12)
- SQSTM1 (sequestosome 1)
- FBXO21 (F-box protein 21)
- VWA8 (von Willebrand factor A domain containing 8)
- STK11IP (serine/threonine kinase 11 interacting protein)
- BLMH (bleomycin hydrolase)
- B4GALT5 (beta-1,4-galactosyltransferase 5)
- ABHD14A (abhydrolase domain containing 14A)
- PRKCI (protein kinase C iota)
- LRRC40 (leucine rich repeat containing 40)
- CNPY4 (canopy FGF signaling regulator 4)
- EID2 (EP300 interacting inhibitor of differentiation 2)
